CCDC171 (Homo sapiens): relations recorded in MSigDB transcription factor motif sets

CCDC171 has its expression controlled by ELK1; GABPA; GABPB2; MYB; NRF1; TCF3.